microRNA set: CAPN13
Species: Homo sapiens
Database: miEAA, miRTarBase mature

microRNAs (16):
hsa-miR-6515-3p hsa-miR-1260a hsa-miR-4756-3p hsa-miR-4753-3p hsa-miR-1260b hsa-miR-1236-3p hsa-miR-3919 hsa-miR-942-5p hsa-miR-4279 hsa-miR-6809-3p hsa-miR-188-3p hsa-miR-3156-3p hsa-miR-148b-3p hsa-miR-335-5p hsa-miR-549a-3p hsa-miR-377-5p
